Organism: Gallus gallus
Source: Gene Ontology annotations
Aspect: molecular function
Evidence codes: IBA biological aspect of ancestor; IEA electronic annotation

Genes annotated directly (1):
- LOC107049913: enables, IEA; IBA

GO term: valine-tRNA ligase activity
Catalysis of the reaction: L-valine + ATP + tRNA(Val) = L-valyl-tRNA(Val) + AMP + diphosphate + 2 H+.
Identifier: GO:0004832
Synonyms: valyl-tRNA synthetase activity
Parent terms: is a aminoacyl-tRNA ligase activity
